# MYOD1 (myogenic differentiation 1) (part 4 of 4)

Organism: Homo sapiens
Source: TFLink, small- and large-scale evidence

Targets, continued:
GPR155, FOXRED2, SLC52A2, MTF2, GPKOW, OSBPL9, ACOX1, RGR, KRTAP9-1, TTC16, CARNMT1, POU2AF3, AHNAK2, TMCO2, KCNE4, ARHGAP8, RBM6, DDX51, OGA, HELZ2, MAFB, RELCH, PARVA, DUSP18, TNC,
TEPSIN, SSX2IP, SHOX2, XPNPEP3, PPP2R5E, BCORL1, GPR137, TMEM54, TMEM222, NLK, TTBK1, KCNH8, PPM1D, DLX3, CYTH2, ANXA11, DPY30, GGNBP2, NTAQ1, EXT2, OTUB1, ZRANB2, MTRES1, C12orf56, POLL,
ENTPD2, MYG1, ZNF619, KRTAP12-2, ASPHD1, ZWINT, GTPBP4, C1QTNF3, CEP295, CCL22, MRPL50, SPEG, PISD, PHLPP1, TTC33, TAPT1, NUDT6, FGF5, CASP3, FGD3, PDS5B, ATP2A1, SFRP4, RAB3GAP2, CXCR4,
ZNF786, DUSP5, ADORA2A, BCL2L2, ZP3, KNL1, FAR1, TOX, SP4, ASIC3, KLHL17, LRP1, ZNF852, EFNB2, ABHD14A, KLHL29, LHX9, KIN, PTMS, FOXJ2, NHERF2, FZD7, GGH, PFKP, SPECC1,
ADAMTSL2, OXCT1, PRSS3, CDK13, TFIP11, CACNA1D, VPS54, CNBD2, CYB561D1, TMUB1, NT5M, DENND5A, TMEM184A, CCDC82, ENDOG, SARS1, MYL9, AFG2A, ZRSR2, IL17D, EIF4A2, ASAP3, WDR97, SLC6A15, TMEM171,
IFNL1, P4HTM, METTL9, MAPK1, CTSG, TBX15, SEMA4G, ANKRD13A, DCST2, CGRRF1, LIF, KCNJ12, C19orf38, KCNE5, CLDN16, ST3GAL5, DTNA, WDR12, ARHGAP23, LRRC8E, BLVRA, KLC2, XRCC5, LMO7, FIGNL1,
TMEM14A, KBTBD2, SNX32, PPIH, HMGCL, PKM, NMRK1, TRAF3, S100A3, NME7, NAIF1, HUNK, TNRC18, DUSP8, CARD19, S100A13, GNAZ, FOXA1, CCP110, RAPGEF2, EIF1AX, SMAD5, SEC24C, H2AC21, PAAF1,
SFTPB, ANO10, SARAF, NOVA1, ZNF527, CFAP300, PTGIS, SRXN1, BOD1L1, BLOC1S5, LRRC30, PLXND1, SFPQ, TAS1R3, PPWD1, DSEL, SLC35A2, MNS1, RPAP1, CFAP91, RBM15B, TSFM, KEAP1, UBR3, MSH5,
SHLD3, CRACDL, TRPC1, NFIX, SVIP, SNUPN, ANAPC5, LRRC8D, ZBTB12, ING2, CDK7, MPP1, PPAN, PLXDC1, ARPC5L, BLTP1, NMNAT2, PCDHGC5, CCDC83, CCDC13, SHMT1, CMTM3, ITM2C, CHTF18, PAG1,
CACNA1H, LHX4, PTGR2, EIF3D, PTTG1IP, GPN2, IGFN1, PDE4D, RMC1, GAREM1, KIF5B, ZNF839, TM7SF2, ZFPM2, RSPH3, RALGDS, MCRIP2, LCP1, REX1BD, ZER1, POGLUT3, NEUROD1, TRBV9, CLEC18C, ENPP4,
MYL12B, PLPPR2, PEPD, RABGAP1L, NUFIP1, UBXN2A, BRD1, SLC39A11, MCF2, PIK3R1, KCNJ3, SLC4A7, POC5, ZBED8L, TSLIG1, MTFR1, EPHB3, DZIP1L, RAB35, ZC2HC1A, C6orf136, PTGFRN, DNAJB11, IZUMO4, SCGN,
GAN, DUSP2, ZZZ3, RNFT1, COX17, QPRT, TMEM62, MSRB2, HYAL3, BMP8B, PANX1, TIMM21, ARHGEF40, SLC12A6, POLK, OSBP2, KIF26B, NDST4, TYMP, MIER3, BGN, GPT, TEX47, HADHA, MRPL17,
SHROOM3, HS3ST1, IFT122, SLC25A29, ELMO2, GIT1, PANK1, COP1, WNT1, INSL6, MTCL3, CEP68, DHDH, YIPF5, STXBP5L, COMMD3, FAU, SCAF4, REV3L, FBXO41, RTL8A, RPL14, VGLL4, CABCOCO1, KRCC1,
ACER2, TUBGCP2, GDPD2, TNFRSF21, METAP1D, MTMR2, FARP2, HIKESHI, CLHC1, KIF26A, CEP78, RPL22, AIFM3, BLZF1, CCDC87, CAPN1, SLC19A2, OTULIN, SAV1, CCDC157, PTPRH, COG5, RBM18, QRICH1, MECP2,
FKRP, PMM1, CTSA, AS3MT, BCAP29, GZF1, FGF11, KCNK6, MAP3K10, RASIP1, CIZ1, AQP1, ARHGAP18, CHCHD2, MYO10, CCDC160, THAP7, F2RL3, CRKL, SLC22A11, CSTF2, AGGF1, VOPP1, NBEAL1, CAPZA2,
ANKHD1, KLHL26, PUM3, KRT15, CCNC, EFCAB5, ZNF511-PRAP1, CLPTM1L, RDH10, TIMM44, IRAG1, KCNK16, SH2B1, TBC1D12, CDK17, ALKBH3, TAF1C, BORCS7, KLHL28, ALG13, ILF3, HSPB6, CDCA3, LPAR1, MACROH2A1,
PLIN2, DESI2, PHB2, FECH, TMEM97, ZNF823, EIF3H, TBX4, IRF2, NECAB1, FKBP5, C1QL4, SDC3, MRPL11, ZNF16, TECPR1, FOXA3, SBF2, BIRC7, PCID2, ABHD10, EXOSC1, CEP70, ABHD1, HAUS4,
KAT6A, IL32, SPDYC, CCDC51, ANXA7, LHPP, ZNF585B, TLL2, MICAL1, RXRG, UCHL1, MORC2, WDR90, SIN3A, HAGHL, PIK3R2, USP48, EIF5B, OPA1, LRP3, SEPTIN10, CHI3L2, CD320, SHQ1, WNT10B,
CHRDL1, TBC1D7, PSMD3, IKBKB, CEP44, ADAMTS12, GRIA2, CPSF1, MAPK8, SLITRK5, SYNM, ZBTB39, FLCN, STK11, SRSF2, ZNF528, DNAJC12, MIOS, HERC1, DAG1, MED9, RAP2A, LRRC36, TOR1AIP2, UGDH,
SNRPA, LDHD, CACNA2D3, TESPA1, THSD7A, NFIA, IKZF2, MC4R, AOPEP, HMGXB3, TOM1L2, GLRX5, LRRC71, PPP6C, LAMTOR1, EMX1, GPRIN3, GJA3, TRMT10C, SLCO4A1, CTH, KLHL11, FADS2, B4GALNT2, FAM167B,
ATP8B3, PCGF3, MAN2B2, ADRA2A, NFKBIB, CAMSAP3, ARSB, UBASH3B, GCAT, KYAT3, EXO1, ARHGAP4, PTGER4, GHR, NQO1, RAB3IL1, NES, LRRC8A, HDGFL1, LARP6, MCUR1, FKBP8, PAX8, ANKHD1-EIF4EBP3, TRABD2B,
SPRED3, MAP3K8, GPM6A, INCA1, MPC2, LARP1, USP24, IGFL4, NQO2, FASTKD3, CPLANE2, OASL, ZIC1, USP47, ZNF83, SNX8, PPP2R1B, MRPS6, LDLRAD4, HMGN2, MEI1, NPR3, CTC1, RHNO1, LBHD2,
DOCK9, MRPL27, ZBTB8B, INTS6, IRS2, MACROD1, CALHM5, ICA1, IMMT, COL8A2, CENPP, RBBP8NL, UQCC5, U2AF2, EREG, UGT3A1, NCS1, ZNF581, BORA, COX14, MBLAC2, PHTF1, CYBRD1, MAP3K3, TIMP3,
CAMSAP2, JOSD1, DDB1, DAAM2, ZNF557, ZNF3, PLEKHG4, DDX55, CIC, HAUS5, RAB6A, SLC7A1, SCP2, RPN1, AFG2B, SNED1, SLC71A1, DHX30, KCTD3, XYLB, YAF2, RCC2, GPR132, CALD1, DHRS13,
PRDX2, SLX4, TMEM45B, TMEM59L, P3H4, TMEM11, ING5, NCOA7, FAM161A, AOAH, PFKFB2, RAB18, RASGRP1, ZNF850, GTF3C1, FBXO45, PLTP, CRY1, FEM1B, LSM11, ACAD9, CFL2, BCDIN3D, PRR14, PNPLA6,
EIF5, IDH3B, CHFR, ENGASE, COX15, IQCN, GPR173, VPS72, MAD2L1BP, NEURL3, TRA2B, RPS29, OPN4, LPIN1, RPA1, SFT2D1, SURF6, SMIM5, KCNJ11, ZNF300, NINJ1, PPP3R1, AKAP11, AXIN2, CNIH4,
GTF2I, TTC8, KIF1A, HAPSTR1, TTC14, ZNF224, CHRNE, UPB1, PLA2G2F, PDLIM3, SYT5, WARS2, HR, DORIP1, HPCA, RFLNA, NACAD, HNRNPU, KIFBP, ADTRP, THAP12, TEX14, CCNJL, CMKLR2, RBM38,
RANGAP1, FSIP2, HDGF, CLCN4, SLC9A8, IGSF9B, DPH6, UBA6, INPPL1, DCLK2, EIF3L, TET3, ENKUR, LIMD1, LTBP3, DYNC2I1, WDR87, HIBADH, EFL1, AP2S1, MED21, CCDC9B, TMEM114, USP32, RNF152,
ZMYND15, SLC22A15, HBEGF, HSD17B11, DOP1B, BLTP3A, IMPA2, WDR75, MOSPD1, KDM3A, MDFIC, ARAP1, RNF149, CCNG2, KRT2, GPR26, CCDC150, EPM2A, TMEM33, MAP7D3, FBXO3, PRRT4, TXNIP, TBC1D10A, ZNF773,
ABHD11, MARK2, FBXO24, P3H3, WTAP, SEH1L, TMEM98, RPS28, DHFR2, CGGBP1, CENPE, LMNTD2, RFT1, TP53I13, EMC10, TCOF1, HBQ1, COG8, CAPN12, ETV2, ST6GALNAC4, IAH1, PCBD1, HK3, FNTA,
EPPK1, EHHADH, PTOV1, SUPT16H, P2RX7, COX6C, DCPH1, DDX5, MT-ND1, DNHD1, FBXO38, TRAPPC13, GGACT, CALML6, SLC9A7, LHX1, NRROS, RAB12, VAX2, SPCS2, AMPD3, EEPD1, LRRC75B, GFRA2, ABRAXAS1,
MED23, PLOD2, CLMB, RRP36, EDN1, TULP4, CARS2, TRAJ7, TMEM200B, MSC, KRT33B, LYPD4, PTK2B, C8orf58, GLDC, ZNF226, AGBL3, SSR1, SUGP1, RIPOR3, NR1D2, ZNF77, FAT1, PNMA8B, TAF12,
KRT16, IP6K3, BORCS7-ASMT, E2F7, MZT2A, MLH1, MKNK1, OXSR1, ZNF710, IFT22, PACS1, MOB1B, NACA, SPOUT1, GABARAPL2, DYNLT2, RSRC2, DCLK3, TMEM239, DSCC1, LBR, USP3, WWOX, METTL27, CISD1,
HS3ST3A1, FUCA2, MTFR1L, ANKRD17, SLC22A16, WASHC4, SF3B3, POLN, SOST, ELAVL1, RTRAF, LRRC74A, C20orf141, CDC42EP3, ZBTB34, SYT16, SPCS3, API5, C1orf53, NTF4, AATF, RAB28, WIPI2, MBTPS1, BLOC1S6,
MTPAP, DYRK4, RAB9B, FILIP1, SIDT2, ANXA9, IL15RA, DYNLL1, HECW2, POFUT2, IQCC, MLEC, CCDC7, HNRNPH3, ERRFI1, TNKS, ELFN1, ZNF319, SGPP1, PPP1R36, RWDD3, ARSG, USP7, PINX1, CYP20A1,
SHC2, MED13, CMAS, KTN1, DACT3, IL21R, SRP9, PDGFC, AGBL4, PRPF38B, CEP15, CXCR6, ELMOD2, RMND1, CHODL, ONECUT2, PDIA5, QKI, NPEPL1, MARCHF8, IL6, MAPK7, PLSCR1, ZNF57, MEN1,
TPRG1L, GPAT3, PLEKHA5, CDKN1B, RABL6, TIMM9, DDX23, M1AP, FOXP3, ULK2, SAMD5, DNAJC27, RAB24, LRPPRC, RAB6B, TRAF3IP3, MSLNL, YTHDC1, MAN2B1, HOXC11, CACNA2D4, RIC8B, GADD45A, DRD1, INSM1,
RAPGEFL1, EXOC1L, PIWIL4, CRIPAK, ARHGEF39, NAALAD2, LGR6, ZFP14, SPNS1, LCN8, EMP1, GIT2, BEST2, CCNI, SH3TC1, MAD1L1, ZNF667, CETP, GINM1, CHORDC1, CDCA7, RPS27L, ZBTB40, MRPS33, NARS2,
POU3F2, MYSM1, FAM193B, TRMO, NT5DC1, KNOP1, ATP1B1, BACH2, C17orf58, DLC1, ZNF260, B4GALT2, KLF6, PYROXD2, LIN37, LYSET, PRPF19, PDZD8, TES, CRPPA, GRAMD1C, CERT1, NR2F1, PPP1R3E, DDIT4,
HOMER2, TNP2, BCS1L, OSR1, ELL, MFAP3L, TK1, FARP1, HDAC4, SLC9A9, CATSPER1, IL5RA, KCNK4, SNCA, MCEE, NUSAP1, GNLY, RNF145, TAF1, COG3, AGAP3, ANO2, TMEM200C, HELB, VWCE,
SLC14A2, SRI, CD99, IGSF23, TAF4, SPTLC1, STEEP1, AFMID, ELK4, LRP11, CACNA1S, VGLL3, UPF3B, SH3TC2, DDX25, B4GALT4, RAP2C, MMP23B, FAHD2A, TMEM135, CLPTM1, MTRR, CFAP92, AFDN, EZH1,
FAM219A, TTC21A, NEK8, SAT1, SAMM50, JAG2, TLE2, ASIC1, PCDHAC1, SLF2, G3BP1, RAB4B, XPO4, DPF2, POLR1C, CTU2, PGM2, FBXL18, VPS37C, MAGIX, MATCAP1, ARHGAP27, SNX30, PGAP1, MEOX1,
TAL1, ZNF66, STK32B, DUOXA1, NR4A2, VPREB1, RHBDD2, ERV3-1, DACT1, TRAJ45, POC1A, DGKD, NFATC2IP, STMN1, CDC25C, RBM43, PPARG, FIBCD1, SLC38A10, NXPE4, PATJ, CEP350, CAMK2A, XKR4, KPRP,
TIMELESS, KLHL18, ZNF324B, MRC2, RMI1, TRPV2, KIFC3, STAB1, TIAM1, INO80B, PFN2, GOLGA1, MAN1B1, NFATC2, EIF4E, MAIP1, DYDC2, TNFRSF19, NBPF14, CCDC74A, GORASP2, RALBP1, YJU2B, ST8SIA4, OSBPL7,
NGEF, GBX1, IHO1, ATRAID, CCNE2, OXNAD1, MCM6, C1orf198, ZNF587, GUSB, ZKSCAN1, GPER1, TREML1, BRD2, PIGU, LRRCC1, FBXO9, XIAP, HDDC3, AMD1, TMEM70, DIRAS3, MDP1, RNASET2, TRAJ49,
ESCO2, EPC2, ZDHHC14, PDCD2L, UBE2J2, TMEM50B, DKK2, ACOT11, ATP6V1E1, MBTPS2, SLC6A20, SBF1, NKX6-1, TTC3, CREB3L1, HNRNPF, CABP4, PIP5K1B, SNRNP27, GRK5, RFX3, MBTD1, ZNF70, KDM4A, NDUFV3,
FKBP9, ADPRS, ZNF217, MTG1, NCF4, NTN4, PLA2G4F, PNRC1, INSR, PCDH8, DECR1, MAPK12, SAMD14, CPEB3, LDB1, ZNF551, ZFP28, MAP4K2, COPB1, PIF1, GSX2, SZT2, KARS1, MYBBP1A, BAHCC1,
SPATA1, SLC15A4, HSPB2, PTPRE, BCL6B, IFI27L2, GPR83, ZP1, MCRIP1, BCAT2, NRARP, VSIG10, C1QA, CERK, SCD, SNRNP48, HNRNPM, MINAR1, TRPM4, BECN1, UBE2Q1, KCTD19, TRIM41, MFAP3, IGLV5-45,
LSP1, SHLD2, ACKR2, FXYD2, PRSS50, AKT3, PLK1, CSNK1A1, MEIG1, CRYAB, SMPDL3A, CLCNKA, SON, TRIM55, TTC32, SH3BP1, FARS2, DUSP14, CFAP97D1, P4HA3, GDF5, TRAF1, POFUT4, ERCC5, UCN3,
RCAN1, CD164, SLC16A6, PABIR3, GIGYF2, CHURC1, LRP6, GUK1, DIP2C-AS1, SLC25A18, MARS2, IGLV1-36, PRDM4, CBL, SLC25A16, H2AC4, HS2ST1, TBP, C3orf38, COA4, CFAP298, COPE, PLSCR4, HSDL2, PYCR3,
PCTP, CHST1, ATP6V0E1, TRDJ1, BACH1, ELAPOR2, ELAVL2, THOC5, TMEM74B, DMRTC2, CLCC1, DNAJC10, TRGV1, FAAP20, ZNF420, ATP6V1B1, CACFD1, STT3B, MACIR, CDIP1, TBCB, LARP4, RNF175, DTX4, FGD4,
C19orf47, ZDHHC2, NPTXR, PLS1, LYL1, ITGA5, USP2, TIMM8B, KIAA0319, SYCE3, MXD4, TTLL5, IRF2BP2, KIF19, SAP30BP, WASF3, ILRUN, RBM47, PUS7, CILP2, RUNX1T1, CHTF8, ATAD3A, PSIP1, ABCA4,
SSC4D, OSGEPL1, OR2B11, TAPBPL, CANT1, THAP10, SMIM13, MON2, PEX11G, SUN1, GLG1, INAVA, MROH7, BHLHA15, PSMB11, ALG3, MTPN, PKIB, EIF5A2, LPXN, KHK, ZFP1, OSGIN1, CLDND1, GSN,
SNAP25, MNMIP1, MIIP, PTGDR2, STAC3, PCGF6, C14orf119, WWP1, ELL3, SPTY2D1, BRCA2, AAGAB, TRBV13, ANKRD20A3P, TLX2, SNX25, MCPH1, ANKRD35, CACNG1, FBXO30, TKFC, GPR183, CR1L, SORD, COPS4,
PPP6R2, KCTD9, IKZF3, STUM, BDH1, H2BC12, ZC3H7A, CUX1, FBXL20, PBX4, PIGL, PARP8, WSB2, ARRDC1, CPA1, YIPF2, HAUS3, SYT9, RHBDD1, TRPC4AP, ACTMAP, WDR86, HSPA13, HINT1, POMZP3,
GSAP, CDK9, TUBA1C, CIAPIN1, RASGEF1C, CISD3, URM1, C6orf132, ANKS1B, SMIM29, ZBTB24, MMADHC, OGFRL1, ZNF397, ARF3, SLC9A5, RABAC1, SMC2, PRAP1, FPR2, BBS4, FRY, LEMD1, KIAA0232, NKD2,
FAM174C, BMP3, DDR2, MIF4GD, ARHGAP17, CCDC85C, FOXC2, SPTBN5, IL18R1, BNC2, ZNF470, PAIP1, ZNF516, VWA3B, CLUH, DPP7, ARHGEF17, POLA2, PKP3, GUCD1, TOMM22, NEU4, DLL1, CBLN2, LDHC,
CRYBG2, DRC9, CDYL2, ZNF730, CASTOR1, ARL4C, C2CD5, EHMT1, ZNF10, EXPH5, KCNC1, KIDINS220, ZFP36, MPLKIP, STAM2, SALL2, PLEKHB2, MANF, CENPA, FBXO39, ESS2, YWHAE, TYW1, VRK2, MAU2,
NT5E, GREM1, WASHC5, TPR, RASA1, KRT5, SLC19A1, RNF212, GNE, PEAK3, KCNN4, ARHGEF4, GBGT1, PLAA, JAM3, HSPD1, ST3GAL3, KL, MRPS31, MICOS10, E2F8, EPS15, APPL2, ENC1, ZNF573,
TSPAN1, ZNF805, TINF2, EPM2AIP1, MOGS, MCRS1, LSAMP, USP15, APC, RAB33A, H2AC7, USP21, EPHB6, MSANTD4, BEX2, SSB, MRI1, SYNPO2, COPS9, PROSER1, RCAN3, DENR, CEP250, CARINH, SCAMP5,
ERLEC1, SMARCAL1, NUDT5, HARS2, MREG, RIMS3, C8orf34, STAG1, REXO2, STK4, ISM1, TRIP10, SLC26A11, SOX15, PYGL, TGDS, LHFPL2, ARX, NPDC1, SLC35F3, DLL3, INTS4, MDM4, NCMAP, HOATZ,
PLPP5, NAA15, MAP1S, CAMK2N1, MED15, PRMT2IP, IGLV3-10, CBLL1, H3C1, RMI2, COBLL1, NIPAL3, OTULINL, ISG20L2, BUD31, VMAC, NOL10, RBMXL1, PREPL, TSPAN2, TNFAIP3, ATP5F1B, JRKL, USHBP1, ODR4,
PRDM2, ACTN4, ECI2, DRAM2, TFDP2, FBLN1, CHMP2B, SPATC1L, ZNF600, RNF5, TMEM138, BMI1, NMRK2, DNM3, CACNB2, MYO18A, NPHP1, CD63, KCNH7, DRC3, COL16A1, WDR83OS, PRMT5, MFHAS1, SRPK3,
TBC1D32, HHEX, FBXO8, PSMD6, WDR4, SYCP2, FMN2, IFI27, UQCC6, METAP2, FLVCR1, TIGD6, OGDHL, ZNF569, SIRT5, SHPK, MRPS17, FUCA1, CMBL, BLOC1S4, ZNF133, CEP57L1, PPM1N, NRG3, SSBP2,
RRAGD, SLC27A4, NAPEPLD, EXOSC5, NUP214, CTHRC1, LRRC56, BSPRY, DAP, ACBD7, NAT14, UPK3A, CREB3L2, RB1, BCAS4, CDCA4, UBE2D1, SOCS5, AIPL1, GHSR, ZC4H2, CACHD1, HTT, IFFO2, MRPL36,
WIF1, TFPT, LMAN1L, S1PR5, CPEB1, ADCK2, CENPT, SRCIN1, NEURL4, NRGN, EARS2, RASA4, IFT57, GBX2, NOC4L, PPM1H, EPB41, SNAP29, LYSMD2, RNF7, FKSG59, DCAF15, PTPRK, SCEL, WDFY4,
COX6B2, BIK, GDPD1, TMEM52, FAM25A, PPME1, CA13, SYT1, ZNF682, ATG3, ZNF830, TLCD2, CHD3, FLII, CENPF, CDC25A, ENG, ATRIP, PTGDR, ALG2, ATAD5, ASXL1, ILK, GK, ENO4,
INTS14, NAV2, CSE1L, FRMPD4, TMEM184C, EFCAB11, PARP11, GCFC2, SDK1, ZNF555, TIMP2, MPC1L, FUT8, INTS11, PPP2R5A, PSMC6, ARG2, ENTPD4, HOXA1, DYNLRB2, MGP, UNC45A, ENDOV, CPM, KLC1,
ITGA6, PAPSS2, PTDSS2, SP3, ZNF578, RPL18A, MGAT4B, TLE6, SH3GL1, LEAP2, CLDN6, TLE1, NSF, DMPK, EHBP1L1, HINFP, ADAD2, IQCH, ZNF90, NDUFAF3, ATP5F1A, RRS1, TCF4, PGLYRP2, ZNF285,
MUC5B, YME1L1, MTHFS, HIP1R, ZNF672, ATP12A, GLCCI1, SLC49A3, THAP1, ZNF205, ANKRD16, BACE1, PMP22, BTAF1, CSGALNACT1, MIR9-1HG, PXMP2, CORO1C, GREB1, SLC7A8, HMGA1, ALOX15, RRM2B, PGM5, CRIPTO,
SERTAD1, LOXL3, UBE2D2, TRMT10B, CCNK, NOXA1, NDUFA11, TMEM18, FCRL6, TTC19, CMTR1, GRIP2, OLFML2B, CYB5A, TMEM134, SIAH2, PLEKHA7, CENPQ, RPS6KA5, LRP10, ROCK1, S100A16, SH2D3C, DPYSL4, CLEC10A,
COMMD7, DNAJC3, KDM2A, SULT1C2, MOB3C, PRPS2, EXOSC4, PHACTR4, GAL, NPNT, EXOG, SOX7, TNNT2, RECK, ADCK5, TSEN34, PDE2A, USP37, TMEM64, ERICH6B, PLCXD2, WDR3, RTEL1, PTBP2, COL25A1,
KRTAP12-3, MKNK2, ADAM19, SHISA8, IFI6, CNEP1R1, TUBB4B, NDUFB2, MCTP1, GLRA3, TRAF6, ARHGAP28, RAG2, SPATA33, ZNF622, ALOX12B, SLC16A5, MTIF2, RAB22A, GOLM1, NIPAL1, KDM7A, FBXL16, SDF4, PIGK,
UBE3A, SYS1, KREMEN2, TRIM29, FRMD8, TMEM60, LOC400499, RAB11FIP3, HERC3, ZNF674, RGPD8, SMG5, TRAPPC1, TLCD4, ZNF468, SFI1, SMIM33, ZNF780A, NDRG1, OCC1, PHF5A, C10orf143, DIPK1C, PRSS53, ABCF3,
PLAGL2, CYP1A1, CLDN2, PFKFB4, BCL9L, PACRG, MFAP1, SETD7, TMEM68, FDFT1, ENO1, FAM20B, POGK, ZNF775, BKGD, BMPR1B, TRMT5, KCTD7, ATAT1, OPA3, GTF2E2, WDR89, ZNF724, HIVEP1, GNAQ,
WDR91, RGS5, DRC7, ORC2, SLC5A5, ATM, SYNDIG1L, USP33, YKT6, ATP5MC1, ANG, FBLIM1, FADS1, DYNLT4, PRSS51, STX11, RAD21, KIF2C, NUDT10, POLR2I, YEATS4, KCNAB1, VCAN, MFNG, HOXA7,
IGLV4-69, TLL1, HEMK2, CCDC140, NUB1, SEMA3D, CSTPP1, TRIM3, NDUFA10, SLC30A3, GBP2, UTRN, HENMT1, AKAP8, HINT3, SCN9A, SH2B2, CTSC, TAGLN, ARL4A, DAB1, OSBPL8, CCN3, TUBGCP4, AKIRIN2,
CYSRT1, LEPROTL1, C16orf95, FBP2, SELENOI, UGP2, DNASE1, LRIG2, B3GNT2, NEDD8, PHIP, NEK7, SRCAP, SULT4A1, CNOT6L, LRRC47, SMIM14, EPHA3, LCN15, OLFM3, ME1, KMT5B, STMN3, OAZ1, TMEM132B,
NDUFA5, PIGG, IGFLR1, TSACC, FZD5, SLA2, TNFRSF11B, NMT2, METTL2B, ETFDH, EXD2, ESAM, ZNF518B, KIF9, IGLV11-55, PSME2, NOL12, ISLR2, ZFP69B, STYX, CDC27, PDP2, AP1M1, OR9A4, NPM1,
DERA, CCDC30, DCAF16, EMILIN1, UQCC4, NSUN5, CTTN, IWS1, CLINT1, KIAA0513, LIN52, FCSK, PITRM1, SARDH, ZFAND1, CTXND1, PCLO, PSPC1, TRAV4, KIAA0586, NOP14, ORMDL3, KCNG3, HIGD2A, SRSF7,
PDK2, ADCY6, DBNDD1, SLC35H1, ATPAF2, GLIPR1L1, WDFY1, NPFF, AP4M1, ERF, GRM8, SPSB1, CCNB3, TMEM131, FES, WFIKKN1, PRKDC, PLS3, MMP16, BPTF, RDH14, DLG3, ZNF250, AAAS, ZNF746,
CDADC1, STRADB, CAMK2N2, PDLIM7, LCE3D, FMNL3, LMOD3, GIN1, ARL14EPL, HPDL, ZNF443, RIMS1, SPATA31H1, RTL6, PSCA, IL13RA1, SAMD12, FERMT2, NSA2, CSK, SYTL1, EBF2, ACP2, MTMR4, GTPBP8,
ACTG2, ANK3, CDH18, OSBPL10, CEP83, ARK2N, PSD4, DPYSL3, GADL1, LAMA3, EWSR1, FRYL, MTRF1L, IMMP2L, ARMC7, DOC2A, NUBPL, PTK2, LHFPL3, SLC29A1, KIAA1549L, CREBL2, RHCE, SLC44A3, CKAP5,
SLC20A1, ANO3, AMER1, RELA, FAM209A, LMF2, ASB12, NCKAP1, TMEM267, NR6A1, BET1, CCDC86, LHCGR, MYO15A, S100A11, DDX18, CCDC125, ATAD3B, FGF9, DEPTOR, CLK3, ZNF143, MOXD1, ELF2, YDJC,
ETV7, FAM110B, FAM222A, PML, STK3, BIRC3, SACK1F, TFAP4, ANKAR, UACA, SLCO2B1, HNRNPUL1, SLC6A6, SLC35D2, CSRP3, PPP1R3F, ZNF383, HOXB5, PCYT1B, DENND2C, FANCD2, MRPS34, SLC37A3, KLHL27, PALS1,
GPN1, SLC18A1, TBX18, COL5A1, FLT4, ZNF302, DLG5, MRPL40, ZNF879, ACOT9, SLC22A13, MRPS30, ENY2, LMTK2, ARCN1, CKS1B, TERF2, MTDH, CYP1B1, ZNF589, RAB30, GEM, HTR3A, AKAP13, C5AR1,
PRKN, TCP11L2, NSMCE2, MLLT1, XRN2, RHOB, TP53BP1, CATSPERQ, CIMIP1, ASL, CTSO, CCDC34, IKBKE, TAP1, SLC16A9, ATP2C2, LZIC, ESYT3, AP3S1, RHOG, SIRAL1, SYT2, PLCL2, MFN1, GNS,
TCF7L2, FBXO34, TEX2, TPD52L2, HIPK1, PHYHD1, GBE1, ZNF566, EYA1, CAV1, CPD, RNPEP, SAMD15, SLC16A2, COMMD1, CDK4, ANKS3, WDR35, PRR5, NEO1, TADA2B, PRKRIP1, CENPU, RNF141, PLCXD1,
KLHDC8A, MTR, ZNF367, MORC3, EPHB2, MARCHF5, THEM5, R3HCC1, FASTKD5, SELENON, LMCD1, ETNK2, OSMR, MLLT10, RD3, CPEB2, GOLGA5, MME, CIAO2A, AMMECR1L, APBB3, FBXO15, TMED5, PAX5, ZNF587B,
KCNA3, MCM2, PPP1R15B, PGBD3, TRIM33, INSRR, TMEM123, USP49, ZNF486, MOK, PLEKHF2, BAIAP2, ST18, OCIAD1, KCNK3, EEF1E1-BLOC1S5, FAM182B, TMIGD2, HEXB, NUDT14, MX2, RNH1, LYPLAL1, TRNAU1AP, COQ5,
ABCA2, KCTD5, BEND7, RXRA, ZHX1, AIFM1, ZNF7, RPS27A, C6orf62, CLDN12, PTHLH, CENPL, CAPN3, STC1, ATP6V1B2, IPO5, GALK2, ZMYND8, DGKI, SEMA4A, NOL6, HOXA9, C11orf91, HARBI1, SRMS,
TAGLN3, LIG4, RUVBL1, PSTPIP1, EVI5L, THUMPD1, KCNK2, TYK2, GPM6B, ABHD17C, RBFOX1, PTPA, LARP7, PHKG2, ADPRM, NSDHL, LNX1, SRSF11, BICDL1, C3orf18, TCP11, ETFA, NFKB2, MRPL49, SART3,
AMFR, DNAH1, PCYT1A, PTGS2, PCSK4, MAFF, LARP4B, PRR27, CAD, CCDC134, SERF2, TAOK3, HNRNPUL2-BSCL2, TSSK1B, CGAS, PAQR8, CDC73, C1GALT1C1, MRPL44, UBXN8, ANKRD49, QSOX1, CDH13, DUSP11, FZD1,
IQCB1, TSEN15, ANKRD22, ARL3, ERBB4, DNMT1, P4HB, PTGES, ITGA2, POLR2H, PIGZ, AGXT, HIGD2B, KHDC4, GBA2, BZW2, CFAP57, CFH, HACD1, COX6A2, POLH, STK33, LTBP2, PTBP1, GTPBP10,
PARP9, ACIN1, DTD1, CLEC2L, MLF1, IGF2BP1, SLC35D3, LHFPL1, HSPA12A, SMG6, PGS1, CLDND2, RMND5B, OPRD1, SRL, CHAD, CEP126, MAPKAPK5, SNU13, GSX1, CSNK1G1, BRF1, SESN1, RBAK, TBC1D20,
IFT38, BAZ1A, CCT7, CLEC2D, FSTL3, PSMD11, RPS23, PLXNA1, SAR1A, CDAN1, SNRPG, PSMA5, COPS8, NADK2, CLN6, PPP2R2B, KLHL4, MDK, SIX1, ZNF845, PLEKHM1, ZSCAN5A, CIB2, YES1, DYRK1B,
ACAA1, HIVEP3, AQR, CXorf58, BCL7A, CENPN, MYCL, NALCN, TRAPPC2B, ZNF800, DHRS4L2, RBM19, ZBTB48, PLEKHH2, POGZ, BMP6, NAPA, PLA2G4C, TLCD3B, TSLIG3C, EXOC4, GRSF1, RBM4B, NAAA, GLMP,
NOS1AP, IL17REL, DHX16, COASY, AVL9, DDAH2, RESP18, POLE2, ZNF273, C2orf66, DTX3L, MCCC2, ETV4, LRRC1, BLTP2, CCNDBP1, APC2, NRBP1, FOS, GSR, ADGRA1, SPRED2, SP1, CDK18, SNAP47,
NAT9, FOXP2, BTRC, PLIN5, TSC22D4, TUBB6, ARPC1B, PGRMC2, ZNF598, NAA60, USP14, RAD51C, PLAG1, CLDN1, JARID2, ATP5MC2, ASH1L, DAAM1, MPP7, ZNF548, PPP1R12C, KLHDC2, SKOR1, HRK, TRPM8,
SH2D1B, KDF1, FAM131B, SLC10A3, SGMS2, GDF9, ZDHHC16, FBXO17, ZBTB16, LRRK2, MED8, ATP5MF, FAM120B, TIMM13, ATXN7L1, DNAH11, ZNF329, ZGPAT, ASGR1, LRRC74B, ABCA13, DMXL2, TRIM46, JPH1, TCEA1,
CCR10, TMEM229A, OR8B12, WFDC3, TCTN3, CRHR2, GAS2, TMEM221, STXBP2, TCIRG1, SURF1, GSTM4, DLX1, ZNF184, NKAIN3, CDC42BPB, WNK1, SMIM12, LCTL, SYT3, HSD11B1L, GOLGA4, PAMR1, GPR160, RPP25L,
ARHGAP6, LRRTM3, ADAMTS7, SLC50A1, NAGLU, UBE2K, CBX3, C14orf39, ZC3H14, SUB1, TENT5B, MLYCD, CAV2, SH2D7, HOGA1, CYP27C1, RPS15, DEPDC4, ADAM9, SLIT2, ANKRD45, ZNF358, SCAI, LBHD1, SLC51B,
MMD, SYT12, CDK5RAP3, DNAJB12, ASB18, EBF4, TPO, MIPOL1, UBR4, OBSCN-AS1, LSM5, AGFG1, ZNF799, ERN2, INHBE, KCNH3, PRR12, CNP, ARHGAP33, VPS45, GSKIP, PLEKHG6, TRIM8, BOLA1, VMA12,
RNF31, RPP14, PWWP2A, ZBTB20, TOMM20L, LRRC23, CRCP, TCHP, CDK12, NPAS3, EFHC1, FAT3, OTUD7A, EPB41L4A, RPL3, DMWD, NDUFAB1, AMOTL2, GLI3, PRDX5, NPIPB2, RXYLT1, ACAP3, SLC2A7, GABPB2,
THBS4, OPRM1, PXT1, TOP1MT, SLC7A6OS, BCAS3, TGFB2, USP27X, MAP3K9, RBM8A, NDFIP1, RBM10, SCML1, DENND4C, CCNL2, GTPBP1, PNPLA3, RNF34, PJA2, PARP10, PPP1R21, LMO4, AMIGO2, PARP15, LDLR,
SELPLG, C1orf94, HASPIN, GRPEL2, RNF182, SND1, PCCB, PDCD6, MEMO1, ZNF618, CAMK2D, WDR73, LCLAT1, INAFM2, CYB561D2, ALS2, SLC6A8, YIPF3, AAR2, TMEM254, DHX15, PHOSPHO2, ABCD4, SPARC, SETDB2,
SLC66A3, MGAT5B, SPATS2, KPNA5, ZNF30, HACL1, TSPAN15, CAMK4, GMPR2, RPS13, UBALD1, GPR146, DXO, CRYBA2, TMEM65, NPC1, IL6ST, MTA1, DHRS9, CXCL2, PDE9A, STARD5, PHF8, CUL4A, YRDC,
PRIM2, PLD2, ORAI1, P3H2, PRPF31, ADCK1, FSTL4, CFAP184, RGL1, DPM3, OXTR, CYFIP1, GLI2, PAQR9, SNTG1, SKA2, BPIFA2, CAMTA2, PDE10A, LRRC28, TSNARE1, GPR143, LAYN, EPS8L1, TMEM117,
RAB9A, CTBP2, ADAP1, MSMO1, FAM9B, ATF4, TXNDC9, TPMT, HHATL, AARSD1, TRIM66, CISH, FMNL1, PHC1, TEAD1, C2orf72, KIFC2, WIPI1, TRIM4, UMAD1, INIP, PLEKHH1, AKR7L, ID3, ATG13,
TSEN2, KIAA0408, RETREG3, KIAA1958, ARID5A, OXCT2, TAF6, DDC, DOK1, E2F6, MTHFD2, CNNM3, RCCD1, TAC3, GPAT4, ULBP3, LYN, SLC2A6, MTSS2, ARHGDIA, PLEKHG2, BEST1, CDKL3, TUBB, BPGM,
USH1C, GTF2IRD1, OC90, CAPZB, TSHR, TTC28, RSBN1, OPCML, HSPA1L, TMSB4X, STARD6, ZBED1, PRIMPOL, ELF3, TLR3, TOM1L1, RBM3, PDLIM2, MED18, TMEM169, PPT2, VPS51, NXPH3, MARCHF3, C17orf100,
ASF1A, CACNA2D1, UBAC1, SNRPA1, TSPAN14, AHRR, PTPN7, CFAP74, COX7A1, DDX39A, BBX, ERCC2, EBI3, PNPLA8, SLC12A3, ZNF696, KDM4B, MARCKSL1, TARS2, DTWD1, CYBC1, FAM13A, CYRIB, ATPSCKMT, MSANTD3,
DNAI3, OFD1, NPR1, RPS6KA6, ATP2C1, FBXL2, EBF1, SLC8A2, IER2, SLC60A2, GPR156, GNL3L, MAP3K6, CLIP2, CCDC190, PPP1R42, TFB2M, SEC24D, NRIP3, PLAC8, KRTAP5-5, RASSF2, EPX, PHAF1, ITGB1BP2,
CDC23, ITGB1, FER, IPO9, GBA1, MTX2, SPATS1, ZC2HC1C, DYNC2I2, PRSS16, TMEM185A, SLC25A10, PSMA3, SHE, FAM217B, ZNF563, CPN1, UBL7, OLFM2, FGFRL1, FAHD1, HNF4G, NBPF1, AKAP1, FADS3,
NOP16, SNRPD2, SSH2, TMEM208, GCHFR, RBM4, PRLH, AMER3, TDRKH, TMPO, EAF1, GALR3, ACTR3C, HELQ, RAI14, GAS2L3, LRCH1, FCF1, MAOA, EIF4H, NEK11, AGPAT1, CDH2, MCM9, MARF1,
TMEM67, CAPS2, SH2D6, SIGMAR1, PPCS, CDKN1A, EEF1AKMT4-ECE2, PDE4C, INTS13, PALS2, SRA1, TMEM170A, SLC35B3, ADAMTS6, ARHGAP32, LRRFIP2, ZNF121, UTP25, EML2, PDE6B, SRP54, GALNT10, PLAUR, ZNF182, ZNF684,
ARRB1, FAM43A, UPP1, TBATA, UBQLN2, CARD8, PPP1R14C, TRIM52, ZNF432, RABL3, METTL25B, DCLK1, MNT, MED10, DHX33, ACSL5, OAF, UBE2Q2, NKX3-2, ZNF546, CCDC178, EHBP1, CD58, CYP2S1, TASOR2,
FZD3, FCHO2, PPFIBP2, RHOV, TMBIM6, RANBP3L, RAB11FIP2, SEPTIN9, CTSV, SPATA32, WRAP73, MYL2, DCAF4, ID4, KIF3B, PRR25, TIPE2, HSPA4, TRAF4, PIERCE2, INPP5B, GAS6, ZBTB49, PAF1, GDAP1,
RASSF3, SLBP, BBS10, DCDC2, MTERF1, ZWILCH, FMO4, TBC1D13, SOHLH2, MT2A, NAGA, B4GALT1, BCL2L10, BTBD1, ANP32E, RANBP10, PNKD, URB2, JPT2, B4GALT3, EPN1, PATL1, TM2D3, CPQ, CCDC38,
GJB3, PPP1R15A, TENT4B, NUDT15, RIDA, TFDP1, EXTL2, CBR3, KLHL22, MRE11, DCT, ATG4C, CHCT1, PPFIBP1, CDC34, ZIK1, TLN2, BOLL, SPEF1, WNK2, ZSCAN20, GINS2, SBSPON, ORAI3, KCTD15,
MYCBP2, GPR180, NIPA2, VRTN, WHR1, REPIN1, MIB2, POLR3D, CLEC19A, RYK, SYPL1, UBAP2, LY6K, TLE5, SEPTIN8, NDST2, KCNC4, ARHGEF9, SNRNP35, BNC1, SPX, PTPN12, RP9, FAM135B, GDE1,
SIGIRR, BEND4, ASMTL, REV1, JMJD4, METTL15, LARS1, TSSK6, SH3BP5L, NXPH2, PRKAB2, CTDNEP1, FGF10, GCDH, TLX3, MARCHF6, ZNF441, POFUT3, FYN, SCN5A, ATL2, MATR3, ZNF711, FIRRM, SCUBE3,
PRSS22, CUL2, PERP, EI24, SULT2B1, MDH2, PNISR, OCLN, LTA4H, ZNF343, NDUFAF4, LYPD6, HGF, DDX41, PTPMT1, PNPLA2, NTF3, GTSF1L, C17orf113, PLLP, DLEU7, FCMR, PAWR, TOP3B, BRD3OS,
KLF3, MDN1, RPGRIP1, PDE6D, ZNF837, JAG1, CAPRIN2, ERICH6, TNFRSF25, PRRT2, WDR77, FAM111A, CEP128, KLHL41, GRAMD2A, PGAM1, MEIOB, IRF2BP1, MCOLN2, TMEM258, ANXA8L1, SLC44A5, EN2, SHANK3, SFTA2,
SLCO4C1, CCT5, DNM1L, APOBEC3G, PPEF1, SOCS1, PGP, VKORC1, CAPNS1, LTA, HDAC3, PHF13, ELOC, AKR7A2, PLPPR1, BTNL8, MFAP5, SENP5, ROBO2, C11orf96, NRN1L, RAB11FIP4, ABCF2, ARPC3, TTC38,
AKT1S1, ZNF282, ITGBL1, UBIAD1, PBDC1, LRWD1, HOXB7, METRN, DSTN, GLTP, POPDC2, KCNS1, SPNS3, ZNF503, COL8A1, PGM2L1, PDE4A, TAF7L, SELENBP1, UBA1, VPS4B, GPR4, PHAX, RPL26L1, JAK1,
SRGAP3, DEPP1, TUBB2B, SLC6A4, TIMM10, GPC4, XRCC1, UBALD2, SPTAN1, PLD4, TNNT1, RHOC, KNDC1, TCEAL1, GGA3, DCLRE1C, ZFP90, MADCAM1, POLR3F, PLPBP, MPO, BATF2, TUBE1, MYO5C, TMED9,
TINAG, HACE1, TMEM100, DMTN, TSPAN11, MRPL15, MPDU1, PPP6R1, CHUK, ZNF433, ANP32A, PLCG2, HNRNPA1, NECAP2, MAGEL2, TRAPPC5, XPNPEP2, NBL1, HSPA8, GNPTAB, GPR157, BRF2, FZD6, TAF10, DCAF13,
ZNF670, AEBP2, RNF150, ACSS3, RC3H1, DNTT, DLGAP4, ERN1, COL20A1, NRIP1, H2BC17, LAMC2, CCN4, OTUD1, RARG, RAPGEF4, GALK1, HPS4, PLEKHF1, RBPJL, SMURF1, DCBLD1, LRRIQ1, LIN7B, TCF7L1,
CEBPE, LETM1, SCGB2B2, HMCES, GOT1, LDLRAD1, ETV3, ACTR3, CEP55, FASTKD1, TLR2, MRPS28, CDCA5, TLK1, APLP1, FAM234A, PSTK, PRSS36, ZNF254, MYH10, FKBP14, STK11IP, VPS13D, PTGDS, SLC2A1,
FAN1, ATXN7L3, EIF4EBP3, TBX21, WDR25, B3GALNT1, AEBP1, DAGLA, IGFBP5, ERP29, SRRM2, CYP27B1, CRYGN, PEX5, RAD23A, PALM, SNRPN, RHBDF2, DLEU1, IFI27L1, SNX14, RBPJ, GOT2, TRUB1, ZACN,
FAM219B, HAUS8, ANKRD52, IQSEC2, SCRN2, CYP3A7, EPS8L3, VAMP2, GCGR, MYOM2, ELOVL5, PROC, NRIP2, SLC9B1, VPS35, GCN1, SNX18, FAM162B, FKBP7, AP5Z1, SCN1B, POLR3C, SNX22, ANKLE1, TRPC6,
ST8SIA5, FLNA, NKX2-6, SLC35B2, TTLL9, AMPD1, SMIM26, HMBS, SEC16B, IRAK3, GLRX, NOLC1, NKTR, KCNK12, SPMIP3, DECR2, ATF6, NIN, DCBLD2, CFL1, POLR1G, CILK1, GLRX2, RPS12, SYN2,
SUDS3, VPS26C, PPP1R37, CASD1, RNF8, MDS2, CHID1, CHPT1, ENOSF1, C3orf52, MICOS13, EEF1AKMT4, RRP12, PADI2, FBXO27, SELENOF, CYB5R3, CSNK2A1, ZNF761, DGAT2, TPM2, KCNE3, CHMP1A, IST1
